PIPECURONIUM BROMIDE
Homo sapiens, DSigDB

Evidence: approved drug, PubChem bioassay activity

Targets (5):
- CHRNA1 (cholinergic receptor nicotinic alpha 1 subunit)
- CHRNB1 (cholinergic receptor nicotinic beta 1 subunit)
- CHRND (cholinergic receptor nicotinic delta subunit)
- CHRNE (cholinergic receptor nicotinic epsilon subunit)
- CHRNG (cholinergic receptor nicotinic gamma subunit)
